# pulmonary hypertension

Organism: Xenopus tropicalis
Source: Alliance of Genome Resources disease annotations
Evidence codes: IEA electronic annotation

A hypertension characterized by an increase of blood pressure in the pulmonary artery, pulmonary vein or pulmonary capillaries.

Associated genes (259):
- ace2: implicated via orthology, IEA based on ACE2 (Hsa)
- ackr5: marker via orthology, IEA based on Ackr5 (Rno)
- acvrl1: implicated via orthology, IEA based on ACVRL1 (Hsa) | marker via orthology, IEA based on Acvrl1 (Rno)
- adm: implicated via orthology, IEA based on ADM (Hsa)
- agt (angiotensinogen): implicated via orthology, IEA based on Agt (Rno)
- agtr1: implicated via orthology, IEA based on AGTR1 (Hsa)
- ahr: implicated via orthology, IEA based on Ahr (Rno) | marker via orthology, IEA based on AHR (Hsa)
- alas1: marker via orthology, IEA based on Alas1 (Rno)
- alox5 (arachidonate 5-lipoxygenase): implicated via orthology, IEA based on ALOX5 (Hsa), Alox5 (Rno)
- alox5ap: marker via orthology, IEA based on ALOX5AP (Hsa) | implicated via orthology, IEA based on Alox5ap (Rno)
- angpt1 (angiopoietin 1): marker via orthology, IEA based on Angpt1 (Rno)
- apcs.2: marker via orthology, IEA based on CRP (Hsa)
- apcs.3: marker via orthology, IEA based on CRP (Hsa)
- apln: marker via orthology, IEA based on APLN (Hsa)
- atp2a2: implicated via orthology, IEA based on ATP2A2 (Hsa) | marker via orthology, IEA based on Atp2a2 (Rno)
- atp5f1a (ATP synthase F1 subunit alpha): implicated via orthology, IEA based on Atp5f1a (Rno)
- atp5pf: implicated via orthology, IEA based on Atp5pf (Rno)
- axin2: implicated via orthology, IEA based on Axin2 (Rno)
- bcl2: marker via orthology, IEA based on Bcl2 (Rno)
- bcl2l1: implicated via orthology, IEA based on Bcl2l1 (Rno)
- bdkrb2: implicated via orthology, IEA based on Bdkrb2 (Rno)
- birc5: implicated via orthology, IEA based on Birc5 (Rno) | marker via orthology, IEA based on BIRC5 (Hsa), Birc5 (Rno)
- bmp7: marker via orthology, IEA based on Bmp7 (Rno)
- bmpr1a: marker via orthology, IEA based on BMPR1A (Hsa)
- bmpr1b (bone morphogenetic protein receptor type 1B): marker via orthology, IEA based on BMPR1B (Hsa)
- bmpr2: implicated via orthology, IEA based on BMPR2 (Hsa), Bmpr2 (Rno); IEA based on BMPR2 (Hsa)
- c1qtnf7: marker via orthology, IEA based on C1QTNF7 (Hsa)
- casr: marker via orthology, IEA based on Casr (Rno)
- cav1: marker via orthology, IEA based on CAV1 (Hsa), Cav1 (Rno)
- cavin1: implicated via orthology, IEA based on Cavin1 (Mmu)
- ccdc80: implicated via orthology, IEA based on ccdc80 (Dre)
- ccl5: marker via orthology, IEA based on CCL5 (Hsa)
- ccn2: marker via orthology, IEA based on Ccn2 (Rno)
- cd40: implicated via orthology, IEA based on Cd40 (Rno)
- cd40lg: marker via orthology, IEA based on Cd40lg (Rno)
- cd86 (T-lymphocyte activation antigen CD86): marker via orthology, IEA based on CD86 (Hsa)
- cdh2: marker via orthology, IEA based on CDH2 (Hsa)
- cdh5: marker via orthology, IEA based on Cdh5 (Rno)
- cdkn1a: marker via orthology, IEA based on Cdkn1a (Rno)
- cdkn1b: marker via orthology, IEA based on Cdkn1b (Rno)
- clec4ml: marker via orthology, IEA based on CD209 (Hsa)
- clu: marker via orthology, IEA based on Clu (Rno)
- col1a1: marker via orthology, IEA based on Col1a1 (Rno)
- col4a1: marker via orthology, IEA based on Col4a1 (Rno)
- cp: marker via orthology, IEA based on CP (Hsa)
- creb1: implicated via orthology, IEA based on Creb1 (Rno)
- crp.1: marker via orthology, IEA based on CRP (Hsa)
- crp.2: marker via orthology, IEA based on CRP (Hsa)
- csf3: implicated via orthology, IEA based on CSF3 (Hsa)
- ctnnd1: marker via orthology, IEA based on CTNND1 (Hsa), Ctnnd1 (Rno)
- ctss: implicated via orthology, IEA based on Ctss (Rno)
- cxcr4: implicated via orthology, IEA based on Cxcr4 (Rno)
- cyba: implicated via orthology, IEA based on Cyba (Rno)
- cybb: marker via orthology, IEA based on Cybb (Rno)
- cyp1a1: marker via orthology, IEA based on Cyp1a1 (Rno)
- cysltr1: implicated via orthology, IEA based on Cysltr1 (Rno)
- ddah1: implicated via orthology, IEA based on Ddah1 (Rno)
- dhps: marker via orthology, IEA based on DHPS (Hsa)
- dnm1l: marker via orthology, IEA based on Dnm1l (Rno)
- dohh: marker via orthology, IEA based on DOHH (Hsa), Dohh (Rno)
- ece1: implicated via orthology, IEA based on Ece1 (Rno)
- edn1: marker via orthology, IEA based on EDN1 (Hsa), Edn1 (Rno)
- edn2: marker via orthology, IEA based on EDN2 (Hsa)
- ednra: implicated via orthology, IEA based on EDNRA (Hsa), Ednra (Rno) | marker via orthology, IEA based on EDNRA (Hsa)
- ednrb: implicated via orthology, IEA based on Ednrb (Rno) | marker via orthology, IEA based on EDNRB (Hsa)
- egfr: implicated via orthology, IEA based on Egfr (Rno) | marker via orthology, IEA based on EGFR (Hsa)
- egln1: marker via orthology, IEA based on Egln1 (Rno)
- egln3 (egl-9 family hypoxia-inducible factor 3): marker via orthology, IEA based on Egln3 (Rno)
- egr1: marker via orthology, IEA based on EGR1 (Hsa), Egr1 (Rno)
- eif5a2: marker via orthology, IEA based on EIF5A (Hsa), Eif5a (Rno)
- epas1: marker via orthology, IEA based on Epas1 (Rno) | implicated via orthology, IEA based on EPAS1 (Hsa)
- ephx2: implicated via orthology, IEA based on Ephx2 (Rno)
- epo: implicated via orthology, IEA based on EPO (Hsa)
- esr1: marker via orthology, IEA based on ESR1 (Hsa)
- esr2: implicated via orthology, IEA based on Esr2 (Rno)
- f5: implicated via orthology, IEA based on F5 (Hsa)
- fgf2: marker via orthology, IEA based on FGF2 (Hsa) | implicated via orthology, IEA based on Fgf2 (Rno)
- fgfr1: implicated via orthology, IEA based on Fgfr1 (Rno)
- fis1 (fission, mitochondrial 1): marker via orthology, IEA based on Fis1 (Rno)
- fto: marker via orthology, IEA based on Fto (Rno)
- g6pd (glucose-6-phosphate dehydrogenase): implicated via orthology, IEA based on G6pd (Rno)
- gata4: marker via orthology, IEA based on Gata4 (Rno)
- gata6 (GATA binding protein 6): marker via orthology, IEA based on GATA6 (Hsa), Gata6 (Rno)
- gc (group-specific component (vitamin D binding protein)): marker via orthology, IEA based on GC (Hsa)
- gja1: marker via orthology, IEA based on Gja1 (Rno)
- got1: marker via orthology, IEA based on Got1 (Rno)
- got2: marker via orthology, IEA based on Got2 (Rno)
- gpx3: marker via orthology, IEA based on GPX3 (Hsa)
- has1 (hyaluronan synthase 1): marker via orthology, IEA based on Has1 (Rno)
- has2: marker via orthology, IEA based on Has2 (Rno)
- has3: marker via orthology, IEA based on Has3 (Rno)
- hbe1: implicated via orthology, IEA based on HBB (Hsa)
- hbe1.2: implicated via orthology, IEA based on HBB (Hsa)
- hbg2: implicated via orthology, IEA based on HBB (Hsa)
- hdac1: marker via orthology, IEA based on HDAC1 (Hsa), Hdac1 (Rno)
- hdac2: marker via orthology, IEA based on HDAC2 (Hsa)
- hdac3: marker via orthology, IEA based on HDAC3 (Hsa)
- hdac4: marker via orthology, IEA based on HDAC4 (Hsa)
- hdac5: marker via orthology, IEA based on HDAC5 (Hsa), Hdac5 (Rno)
- hif1a: marker via orthology, IEA based on Hif1a (Rno)
- hk1: marker via orthology, IEA based on Hk1 (Rno)
- hmgb1: implicated via orthology, IEA based on Hmgb1 (Rno)
- hmgcr: implicated via orthology, IEA based on Hmgcr (Rno)
- hmox1: implicated via orthology, IEA based on HMOX1 (Hsa), Hmox1 (Rno) | marker via orthology, IEA based on Hmox1 (Rno)
- hpgd: marker via orthology, IEA based on HPGD (Hsa), Hpgd (Rno)
- hsp70: implicated via orthology, IEA based on HSPA1A (Hsa), HSPA1B (Hsa)
- hsp90aa1: marker via orthology, IEA based on Hsp90aa1 (Rno)
- hspa1b (heat shock protein family A (Hsp70) member 1B): implicated via orthology, IEA based on HSPA1A (Hsa), HSPA1B (Hsa)
- hspa1l: implicated via orthology, IEA based on HSPA1A (Hsa), HSPA1B (Hsa)
- htr1b: marker via orthology, IEA based on HTR1B (Hsa)
- hyal1: marker via orthology, IEA based on Hyal1 (Rno)
- hyal2: marker via orthology, IEA based on Hyal2 (Rno)
- ifng: marker via orthology, IEA based on Ifng (Rno)
- igf1r: marker via orthology, IEA based on Igf1r (Rno)
- il10: marker via orthology, IEA based on IL10 (Hsa)
- il13ra1: marker via orthology, IEA based on IL13RA1 (Hsa)
- il13ra2 (interleukin 13 receptor subunit alpha 2): marker via orthology, IEA based on IL13RA2 (Hsa)
- il1b (interleukin 1 beta): marker via orthology, IEA based on IL1B (Hsa)
- il6: implicated via orthology, IEA based on Il6 (Rno) | marker via orthology, IEA based on IL6 (Hsa)
- inmt: marker via orthology, IEA based on Nnmt (Rno)
- itga5 (integrin subunit alpha 5): marker via orthology, IEA based on ITGA5 (Hsa)
- kcna5 (potassium channel, voltage gated shaker related subfamily A, member 5): marker via orthology, IEA based on KCNA5 (Hsa) | implicated via orthology, IEA based on KCNA5 (Hsa), Kcna5 (Rno)
- kcnk3: implicated via orthology, IEA based on Kcnk3 (Rno)
- kcnn4: implicated via orthology, IEA based on Kcnn4 (Rno)
- LOC100485680: marker via orthology, IEA based on Nnmt (Rno)
- LOC100485824: marker via orthology, IEA based on Nnmt (Rno)
- LOC100485981: marker via orthology, IEA based on Nnmt (Rno)
- LOC100491049: marker via orthology, IEA based on Nnmt (Rno)
- LOC100491215 (indolethylamine N-methyltransferase): marker via orthology, IEA based on Nnmt (Rno)
- LOC100491286: marker via orthology, IEA based on Nnmt (Rno)
- LOC100491384: marker via orthology, IEA based on Nnmt (Rno)
- LOC100491548 (indolethylamine N-methyltransferase): marker via orthology, IEA based on Nnmt (Rno)
- LOC100491890: marker via orthology, IEA based on Nnmt (Rno)
- LOC100492062: marker via orthology, IEA based on Nnmt (Rno)
- LOC100492223: marker via orthology, IEA based on Nnmt (Rno)
- LOC100492889: marker via orthology, IEA based on Nnmt (Rno)
- LOC100493051: marker via orthology, IEA based on Nnmt (Rno)
- LOC100494743: marker via orthology, IEA based on ICAM1 (Hsa)
- LOC100494817: marker via orthology, IEA based on Trpv4 (Rno)
- LOC100494903: marker via orthology, IEA based on ICAM1 (Hsa)
- LOC100495918: marker via orthology, IEA based on NPPB (Hsa)
- LOC100496871: marker via orthology, IEA based on Nnmt (Rno)
- LOC100497161 (nicotinamide N-methyltransferase): marker via orthology, IEA based on Nnmt (Rno)
- LOC100497323 (nicotinamide N-methyltransferase): marker via orthology, IEA based on Nnmt (Rno)
- LOC100497639 (nicotinamide N-methyltransferase): marker via orthology, IEA based on Nnmt (Rno)
- LOC100497748: marker via orthology, IEA based on THBD (Hsa)
- LOC100497944: marker via orthology, IEA based on Nnmt (Rno)
- LOC101731924: marker via orthology, IEA based on Nnmt (Rno)
- LOC101733847: marker via orthology, IEA based on Nnmt (Rno)
- LOC101735031: marker via orthology, IEA based on Nnmt (Rno)
- LOC101735171: implicated via orthology, IEA based on HBB (Hsa)
- LOC105945483: implicated via orthology, IEA based on CYP2J2 (Hsa)
- LOC105946938 (interleukin-1 beta-like): marker via orthology, IEA based on IL1B (Hsa)
- LOC108645503: marker via orthology, IEA based on Nnmt (Rno)
- LOC108645664: marker via orthology, IEA based on Nnmt (Rno)
- LOC116411693 (tachykinin-like peptide): implicated via orthology, IEA based on Tac1 (Rno)
- LOC116412074: marker via orthology, IEA based on Nnmt (Rno)
- map3k7: marker via orthology, IEA based on Map3k7 (Rno)
- mapk1: implicated via orthology, IEA based on MAPK1 (Hsa)
- mett: marker via orthology, IEA based on Nnmt (Rno)
- mfn1: marker via orthology, IEA based on Mfn1 (Rno)
- mfn2: marker via orthology, IEA based on Mfn2 (Rno)
- mhc2-dab (major histocompatibility complex, class II, DA beta): implicated via orthology, IEA based on HLA-DPB1 (Hsa)
- mif (macrophage migration inhibitory factor): marker via orthology, IEA based on MIF (Hsa)
- mmp1 (matrix metallopeptidase 1): implicated via orthology, IEA based on Mmp1 (Rno)
- mmp9.2: implicated via orthology, IEA based on MMP9 (Hsa), Mmp9 (Rno) | marker via orthology, IEA based on MMP9 (Hsa)
- mtor: implicated via orthology, IEA based on Mtor (Rno)
- myc: implicated via orthology, IEA based on Myc (Rno)
- nampt (nicotinamide phosphoribosyltransferase): marker via orthology, IEA based on NAMPT (Hsa), Nampt (Rno)
- nfatc2: implicated via orthology, IEA based on Nfatc2 (Rno)
- nnmt: marker via orthology, IEA based on Nnmt (Rno)
- nog: marker via orthology, IEA based on Nog (Rno)
- nos2: marker via orthology, IEA based on NOS2 (Hsa); IEA based on Nos2 (Rno)
- nos3 (nitric oxide synthase 3): implicated via orthology, IEA based on NOS3 (Hsa) | marker via orthology, IEA based on NOS3 (Hsa), Nos3 (Rno)
- notch1: marker via orthology, IEA based on NOTCH1 (Hsa)
- nox1: implicated via orthology, IEA based on Nox1 (Rno) | marker via orthology, IEA based on Nox1 (Rno)
- nppa: implicated via orthology, IEA based on Nppa (Rno)
- park7: implicated via orthology, IEA based on Park7 (Rno)
- pcna: marker via orthology, IEA based on Pcna (Rno)
- pdcd4 (programmed cell death 4): marker via orthology, IEA based on Pdcd4 (Rno)
- pde3a: marker via orthology, IEA based on Pde3a (Rno)
- pde5a: implicated via orthology, IEA based on Pde5a (Rno)
- pdgfa: marker via orthology, IEA based on Pdgfa (Rno)
- pdgfb: marker via orthology, IEA based on PDGFB (Hsa), Pdgfb (Rno)
- pdia3: marker via orthology, IEA based on Pdia3 (Rno)
- pecam1: implicated via orthology, IEA based on Pecam1 (Rno)
- pnmt.2: marker via orthology, IEA based on Nnmt (Rno)
- pnmtl: marker via orthology, IEA based on Nnmt (Rno)
- ptgdr: implicated via orthology, IEA based on Ptgdr (Rno) | marker via orthology, IEA based on PTGDR (Hsa)
- ptgds: marker via orthology, IEA based on LCN2 (Hsa), Lcn2 (Rno)
- ptger2: marker via orthology, IEA based on PTGER2 (Hsa)
- ptgir: implicated via orthology, IEA based on PTGIR (Hsa), Ptgir (Rno)
- ptgis: implicated via orthology, IEA based on PTGIS (Hsa), Ptgis (Rno)
- ptgs2: implicated via orthology, IEA based on Ptgs2 (Rno)
- ptk2: implicated via orthology, IEA based on PTK2 (Hsa)
- ptprd: marker via orthology, IEA based on PTPRD (Hsa), Ptprd (Rno)
- ramp2: marker via orthology, IEA based on Ramp2 (Rno)
- rela: marker via orthology, IEA based on Rela (Rno)
- rhoa.2: marker via orthology, IEA based on Rhoa (Rno)
- rhoc: marker via orthology, IEA based on Rhoa (Rno)
- ryr1: marker via orthology, IEA based on Ryr1 (Rno)
- sars2: implicated via orthology, IEA based on SARS2 (Hsa)
- selenop1: marker via orthology, IEA based on SELENOP (Hsa)
- serpina1: implicated via orthology, IEA based on Serpina1 (Rno) | marker via orthology, IEA based on SERPINA1 (Hsa)
- serpine1: marker via orthology, IEA based on SERPINE1 (Hsa) | implicated via orthology, IEA based on SERPINE1 (Hsa), Serpine1 (Rno)
- slc1a5: marker via orthology, IEA based on SLC1A5 (Hsa)
- slc2a4: marker via orthology, IEA based on Slc2a4 (Rno)
- slc39a12: implicated via orthology, IEA based on Slc39a12 (Rno)
- slc6a4: implicated via orthology, IEA based on SLC6A4 (Hsa); IEA based on SLC6A4 (Hsa), Slc6a4 (Rno)
- slc8a1: marker via orthology, IEA based on SLC8A1 (Hsa)
- smad1: marker via orthology, IEA based on Smad1 (Rno)
- smad4: marker via orthology, IEA based on Smad4 (Rno)
- smad6: marker via orthology, IEA based on Smad6 (Rno)
- smad7: marker via orthology, IEA based on Smad7 (Rno)
- smad9: marker via orthology, IEA based on Smad9 (Rno)
- smpd3: implicated via orthology, IEA based on Smpd3 (Rno)
- sms (spermine synthase): marker via orthology, IEA based on SMS (Hsa)
- sod2: marker via orthology, IEA based on SOD2 (Hsa), Sod2 (Rno)
- sod3: implicated via orthology, IEA based on Sod3 (Rno)
- sox17a: implicated via orthology, IEA based on SOX17 (Hsa) | marker via orthology, IEA based on SOX17 (Hsa), Sox17 (Rno)
- sox17b: implicated via orthology, IEA based on SOX17 (Hsa) | marker via orthology, IEA based on SOX17 (Hsa), Sox17 (Rno)
- sox17b.2: implicated via orthology, IEA based on SOX17 (Hsa)
- stat3: implicated via orthology, IEA based on Stat3 (Rno)
- stat3.2: implicated via orthology, IEA based on Stat3 (Rno)
- tac1: implicated via orthology, IEA based on Tac1 (Rno)
- tacr1: implicated via orthology, IEA based on Tacr1 (Rno)
- tek: marker via orthology, IEA based on TEK (Hsa)
- tert: marker via orthology, IEA based on TERT (Hsa), Tert (Rno)
- tgfb1: implicated via orthology, IEA based on TGFB1 (Hsa) | marker via orthology, IEA based on TGFB1 (Hsa)
- tgfbr1: marker via orthology, IEA based on TGFBR1 (Hsa) | implicated via orthology, IEA based on Tgfbr1 (Rno)
- tgfbr2: marker via orthology, IEA based on Tgfbr2 (Rno)
- thbd: marker via orthology, IEA based on THBD (Hsa)
- thpo: marker via orthology, IEA based on THPO (Hsa)
- tnc: marker via orthology, IEA based on TNC (Hsa); IEA based on Tnc (Rno) | implicated via orthology, IEA based on Tnc (Rno)
- tnf: marker via orthology, IEA based on TNF (Hsa)
- tnfrsf12a: marker via orthology, IEA based on Tnfrsf12a (Rno)
- top2a (DNA topoisomerase II alpha): marker via orthology, IEA based on Top2a (Rno)
- tp53bp1: marker via orthology, IEA based on TP53BP1 (Hsa)
- trpc3: marker via orthology, IEA based on TRPC3 (Hsa)
- trpc4 (transient receptor potential cation channel, subfamily C, member 4): implicated via orthology, IEA based on Trpc4 (Rno)
- trpc6 (transient receptor potential cation channel, subfamily C, member 6): marker via orthology, IEA based on TRPC6 (Hsa)
- trpv4: marker via orthology, IEA based on Trpv4 (Rno)
- trpv4l: marker via orthology, IEA based on Trpv4 (Rno)
- trpv4l.2: marker via orthology, IEA based on Trpv4 (Rno)
- trpv4l.3: marker via orthology, IEA based on Trpv4 (Rno)
- twist1 (twist family bHLH transcription factor 1): marker via orthology, IEA based on TWIST1 (Hsa), Twist1 (Rno)
- uts2: marker via orthology, IEA based on Uts2 (Rno)
- vcam1: marker via orthology, IEA based on Vcam1 (Rno)
- vim: marker via orthology, IEA based on VIM (Hsa), Vim (Rno)
- vip: implicated via orthology, IEA based on Vip (Rno)
- vwf: implicated via orthology, IEA based on VWF (Hsa)
- XB5745823: implicated via orthology, IEA based on HBB (Hsa)
- XB5771954: marker via orthology, IEA based on Nnmt (Rno)
- XB5814630 (provisional ortholog of indolethylamine N-methyltransferase): marker via orthology, IEA based on Nnmt (Rno)
- XB5821669: marker via orthology, IEA based on Nnmt (Rno)
- XB5846576: marker via orthology, IEA based on Nnmt (Rno)
- XB5846730: marker via orthology, IEA based on Nnmt (Rno)
- XB5873751: marker via orthology, IEA based on Nnmt (Rno)
- XB5945007: marker via orthology, IEA based on Nnmt (Rno)

Further genes annotated to more specific terms (22):
- adora2a (adenosine A2a receptor)
- aplnr (apelin receptor)
- atf4 (activating transcription factor 4)
- atp13a3 (ATPase type 13A3)
- capns1 (calpain, small subunit 1)
- cps1 (carbamoyl-phosphate synthase 1)
- ddit3 (DNA damage inducible transcript 3)
- eif2ak2 (eukaryotic translation initiation factor 2 alpha kinase 2)
- eif2ak3 (eukaryotic translation initiation factor 2 alpha kinase 3)
- eif2ak4 (eukaryotic translation initiation factor 2 alpha kinase 4)
- erg (v-ets avian erythroblastosis virus E26 oncogene homolog)
- fbxo32 (F-box protein 32)
- fgfr2 (fibroblast growth factor receptor 2)
- foxf1 (forkhead box F1)
- itgad (integrin subunit alpha D)
- LOC101735096 (integrin alpha-D)
- LOC116407803 (integrin alpha-M-like)
- pkr2 (double-stranded RNA activated protein kinase 2)
- pkr3 (double-stranded RNA activated protein kinase 3)
- pparg (peroxisome proliferator activated receptor gamma)
- pten (phosphatase and tensin homolog)
- trim63 (tripartite motif containing 63)

Identifier: DOID:6432
Synonyms: PHT
Parent terms: is a hypertension; is a lung disease
Child terms with annotated genes: persistent fetal circulation syndrome (7); primary pulmonary hypertension (21); pulmonary venoocclusive disease (12)
